Organism: Homo sapiens
Source: MSigDB 2026.2.Hs, GO biological process

Members (15):
- APPL2 (adaptor protein, phosphotyrosine interacting with PH domain and leucine zipper 2)
- CARTPT (CART prepropeptide)
- CERS1 (ceramide synthase 1)
- ENPP1 (ectonucleotide pyrophosphatase/phosphodiesterase 1)
- GRB10 (growth factor receptor bound protein 10)
- GSK3A (glycogen synthase kinase 3 alpha)
- LEP (leptin)
- MIR103A1 (microRNA 103a-1)
- MIR107 (microRNA 107)
- MIR143 (microRNA 143)
- PEA15 (proliferation and apoptosis adaptor protein 15)
- PID1 (phosphotyrosine interaction domain containing 1)
- SELENOS (selenoprotein S)
- SIRT6 (sirtuin 6)
- TNF (tumor necrosis factor)

Gene set: GOBP_NEGATIVE_REGULATION_OF_D_GLUCOSE_IMPORT_ACROSS_PLASMA_MEMBRANE
negative regulation of D-glucose import across plasma membrane
Exact source: GO:0046325
